# Activated neural stem cell, Brain

Organism: Mus musculus
Source: CellMarker 2.0
Tissue: Brain
Condition: normal

Marker genes (6):
- Thbs4 (thrombospondin 4): single-cell sequencing (PMID 29727663)
- Fbxo2 (F-box protein 2): single-cell sequencing (PMID 29727663)
- Gfap (glial fibrillary acidic protein): single-cell sequencing (PMID 29727663)
- Id3 (inhibitor of DNA binding 3): single-cell sequencing (PMID 29727663)
- Csf3 (colony stimulating factor 3 (granulocyte)): single-cell sequencing (PMID 29727663)
- Fxyd1 (FXYD domain-containing ion transport regulator 1): single-cell sequencing (PMID 29727663)

Cell Ontology: CL:0000047
Papers: Single-Cell Transcriptomics and Fate Mapping of Ependymal Cells Reveals an Absence of Neural Stem Cell Function. Cell 2018 (PMID 29727663)
